iModulon: curli
Organism: Escherichia coli K-12
Source: iModulonDB, PRECISE 278
Method: independent component analysis of RNA-seq profiles; genes with weights of opposite sign move in opposite directions
Function: Curli assembly
Category: Biological Enrichment

Genes (4):
- csgE (curli assembly component CsgE): weight +0.263
- csgF (curli assembly component CsgF): weight +0.247
- csgD (DNA-binding transcriptional dual regulator CsgD): weight +0.209
- csgG (curli secretion channel): weight +0.187
